Organism: Homo sapiens
Source: DSigDB
Evidence: PubChem bioassay activity

Targets (2):
- AR (androgen receptor): Potency 13.3332 uM
- ESR1 (estrogen receptor 1): Potency 5.308 uM; Potency 21.3138 uM; Ratio Potency (uM) 23.8911 uM

Compound: testolactone
